Organism: Homo sapiens
Source: Harmonizome dataset Reactome Pathways 2024
Set type: pathway
Association: protein-pathway associations from curated pathways
Measurement: association by literature curation

Genes (27):
SRF, HAND1, KAT2A, WDR5, TBX20, GATA4, TBXT, SMYD1, TBX1, FOXO4, TBX5, HEY2, CTNNB1, LEF1, MEF2C, HAND2, HEY1, KAT5, MESP1, SMAD1, EOMES, ISL1, GATA6, NKX2-5, SMAD4,
MYOCD, LDB1

Gene list: Cardiogenesis
Link: https://reactome.org/PathwayBrowser/#/R-HSA-9733709
